Organism: Rattus norvegicus
Source: Rat Genome Database disease ontology annotations
Evidence codes: ISO sequence orthology; ISS sequence or structural similarity

Genes annotated directly (3):
- Fhit (fragile histidine triad diadenosine triphosphatase): ISS from MouseDO
- Mlh1 (mutL homolog 1): ISO from CTD; ISO from OMIM; ISO from ClinVar PMID:08808596
- Msh2 (mutS homolog 2): ISO from CTD; ISO from OMIM; ISO from ClinVar PMID:10471663

Disease: Muir-Torre syndrome
A Lynch syndrome that is characterized by a propensity to develop cancers of the gastrointestinal tract, genitourinary tract, and skin that has material basis in mutations in DNA mismatch repair genes.
Identifier: DOID:0050465
Synonyms: CUTANEOUS SEBACEOUS NEOPLASMS AND KERATOACANTHOMAS, MULTIPLE, WITH GASTROINTESTINAL AND OTHER CARCINOMAS; MRTES; Muir-Torré syndrome
Parent terms: is a hereditary nonpolyposis colorectal cancer type 2; is a sebaceous gland neoplasm; is a Genetic Skin Diseases
